Organism: Homo sapiens
Source: miEAA, NPInter precursor

microRNAs (2):
hsa-mir-1303, hsa-mir-421

microRNA set: P3H4
